Organism: Homo sapiens
Source: Probes & Drugs

Targets (16):
- TNK1 (tyrosine kinase non receptor 1): inhibitor; biochemical pActivity 7.64
- ERCC2 (ERCC excision repair 2, TFIIH core complex helicase subunit): inhibitor; biochemical pActivity 7.58
- MAPK14 (mitogen-activated protein kinase 14): inhibitor; biochemical pActivity 7.27
- DDR1 (discoidin domain receptor tyrosine kinase 1): inhibitor; biochemical pActivity 6.23
- DDR2 (discoidin domain receptor tyrosine kinase 2): inhibitor; biochemical pActivity 5.65
- TNK2 (tyrosine kinase non receptor 2): inhibitor; biochemical pActivity 7.68
- RIPK2 (receptor interacting serine/threonine kinase 2): inhibitor; biochemical pActivity 7.22
- CSNK1D (casein kinase 1 delta): inhibitor; biochemical pActivity 6.84
- PIP4K2C (phosphatidylinositol-5-phosphate 4-kinase type 2 gamma): inhibitor
- MAPK9 (mitogen-activated protein kinase 9): inhibitor; biochemical pActivity 6.09
- NLK (nemo like kinase): inhibitor; biochemical pActivity 6.11
- CSNK1A1 (casein kinase 1 alpha 1): inhibitor; biochemical pActivity 5.75
- MAPK10 (mitogen-activated protein kinase 10): inhibitor; biochemical pActivity 5.91
- CIT (citron rho-interacting serine/threonine kinase): inhibitor; biochemical pActivity 6.85
- MAPKAPK2 (MAPK activated protein kinase 2): inhibitor; biochemical pActivity 7.0
- CSNK1E (casein kinase 1 epsilon): inhibitor; biochemical pActivity 6.44

Compound: SB-219980
